Gene list: Epithelial Cell Of Proximal tubule - Kidney
Species: Homo sapiens
Database: Enrichr library HuBMAP ASCTplusB augmented 2022
Set type: marker genes of a cell type
Resource: https://hubmapconsortium.github.io/ccf-asct-reporter/

Genes (101):
- DPEP1 (dipeptidase 1)
- SLC22A2 (solute carrier family 22 member 2)
- TMEM213 (transmembrane protein 213)
- G6PC1 (glucose-6-phosphatase catalytic subunit 1)
- GPD1 (glycerol-3-phosphate dehydrogenase 1)
- DIO1 (iodothyronine deiodinase 1)
- GBA3 (glucosylceramidase beta 3 (gene/pseudogene))
- AGXT2 (alanine--glyoxylate aminotransferase 2)
- SLC5A12 (solute carrier family 5 member 12)
- ACSM5 (acyl-CoA synthetase medium chain family member 5)
- GLYAT (glycine-N-acyltransferase)
- TFEC (transcription factor EC)
- DPYS (dihydropyrimidinase)
- SLC12A1 (solute carrier family 12 member 1)
- UGT2A3 (UDP glucuronosyltransferase family 2 member A3)
- DMGDH (dimethylglycine dehydrogenase)
- NAT8 (N-acetyltransferase 8 (putative))
- TMEM52B (transmembrane protein 52B)
- SLC22A11 (solute carrier family 22 member 11)
- SLC47A2 (solute carrier family 47 member 2)
- HAAO (3-hydroxyanthranilate 3,4-dioxygenase)
- PBLD (phenazine biosynthesis like protein domain containing)
- SLC13A2 (solute carrier family 13 member 2)
- SLC10A2 (solute carrier family 10 member 2)
- SLC13A1 (solute carrier family 13 member 1)
- TMEM72 (transmembrane protein 72)
- PRODH2 (proline dehydrogenase 2)
- GATM (glycine amidinotransferase)
- ALDOB (aldolase, fructose-bisphosphate B)
- CUBN (cubilin)
- RNF152 (ring finger protein 152)
- TMEM82 (transmembrane protein 82)
- BBOX1 (gamma-butyrobetaine hydroxylase 1)
- C3orf85 (chromosome 3 open reading frame 85)
- AFM (afamin)
- NOX4 (NADPH oxidase 4)
- CLCNKB (chloride voltage-gated channel Kb)
- BHMT (betaine--homocysteine S-methyltransferase)
- HPN (hepsin)
- KNG1 (kininogen 1)
- CLDN8 (claudin 8)
- FAM151A (family with sequence similarity 151 member A)
- NAT8B (N-acetyltransferase 8B (putative, gene/pseudogene))
- NHERF4 (NHERF family PDZ scaffold protein 4)
- AZGP1 (alpha-2-glycoprotein 1, zinc-binding)
- LRRC19 (leucine rich repeat containing 19)
- LRP2 (LDL receptor related protein 2)
- PCK1 (phosphoenolpyruvate carboxykinase 1)
- FABP1 (fatty acid binding protein 1)
- ALDH1L1 (aldehyde dehydrogenase 1 family member L1)
- SERPINF2 (serpin family F member 2)
- SLC22A7 (solute carrier family 22 member 7)
- XPNPEP2 (X-prolyl aminopeptidase 2)
- TRPM3 (transient receptor potential cation channel subfamily M member 3)
- SLC22A8 (solute carrier family 22 member 8)
- SLC2A2 (solute carrier family 2 member 2)
- ENPP6 (ectonucleotide pyrophosphatase/phosphodiesterase 6)
- PLA2G12B (phospholipase A2 group XIIB)
- VIL1 (villin 1)
- NPR3 (natriuretic peptide receptor 3)
- PRLR (prolactin receptor)
- FMO1 (flavin containing dimethylaniline monoxygenase 1)
- TMEM174 (transmembrane protein 174)
- A1CF (APOBEC1 complementation factor)
- UPP2 (uridine phosphorylase 2)
- SLC34A1 (solute carrier family 34 member 1)
- SLC7A9 (solute carrier family 7 member 9)
- ACSM2B (acyl-CoA synthetase medium chain family member 2B)
- SLC28A1 (solute carrier family 28 member 1)
- ACMSD (aminocarboxymuconate semialdehyde decarboxylase)
- PAH (phenylalanine hydroxylase)
- MIOX (myo-inositol oxygenase)
- FBP1 (fructose-bisphosphatase 1)
- HAO2 (hydroxyacid oxidase 2)
- GIPC2 (GIPC PDZ domain containing family member 2)
- SLC6A19 (solute carrier family 6 member 19)
- SLC6A13 (solute carrier family 6 member 13)
- ACSM2A (acyl-CoA synthetase medium chain family member 2A)
- CLRN3 (clarin 3)
- SUCNR1 (succinate receptor 1)
- SLC22A6 (solute carrier family 22 member 6)
- DDC (dopa decarboxylase)
- CDHR2 (cadherin related family member 2)
- ACY3 (aminoacylase 3)
- DAO (D-amino acid oxidase)
- PDZK1 (PDZ domain containing 1)
- ANKS4B (ankyrin repeat and sterile alpha motif domain containing 4B)
- HSD11B2 (hydroxysteroid 11-beta dehydrogenase 2)
- CYP4A11 (cytochrome P450 family 4 subfamily A member 11)
- SLC23A1 (solute carrier family 23 member 1)
- RNF186 (ring finger protein 186)
- SLC22A12 (solute carrier family 22 member 12)
- SMIM24 (small integral membrane protein 24)
- SLC39A5 (solute carrier family 39 member 5)
- MGAM (maltase-glucoamylase)
- ALDH8A1 (aldehyde dehydrogenase 8 family member A1)
- PIPOX (pipecolic acid and sarcosine oxidase)
- GSTA1 (glutathione S-transferase alpha 1)
- HNF4A (hepatocyte nuclear factor 4 alpha)
- WDR72 (WD repeat domain 72)
- PKLR (pyruvate kinase L/R)
